adenine transmembrane transporter activity
Gallus gallus, Gene Ontology annotations

Enables the transfer of adenine, 6-aminopurine, from one side of a membrane to the other.

Identifier: GO:0015207
Parent terms: is a purine nucleobase transmembrane transporter activity
Aspect: molecular function
Evidence codes: IEA electronic annotation

Genes annotated directly (2):
- SLC29A1 (solute carrier family 29 member 1): enables, IEA
- SLC43A3 (solute carrier family 43 member 3): enables, IEA
